Organism: Schizosaccharomyces pombe
Source: PomBase single-locus phenotype annotations

Genes whose perturbation gives this phenotype (2):
- ppc1 (phosphopantothenate-cysteine ligase): ppc1-537 (amino_acid_mutation, Not assayed or wild type, cell growth assay) PMID:23091701
- sam1 (S-adenosylmethionine synthetase): sam1-1 (amino_acid_mutation, Not assayed or wild type, cell growth assay) PMID:30240645; sam1-3 (amino_acid_mutation, Not assayed or wild type, cell growth assay) PMID:30240645

Phenotype: sensitive to nicotinamide
A phenotype observed in the vegetative growth phase of the life cycle in which cells show increased sensitivity to nicotinamide. Cells stop growing (and may die) at a concentration of nicotinamide that allows wild type cells to grow.
Identifier: FYPO:0002547
Synonyms: hypersensitive to nicotinamide; sensitive to nicotinamide during vegetative growth
Parent terms: is a increased sensitivity to chemical during vegetative growth
